# MP_INCREASED_IMMUNOGLOBULIN_LEVEL

Organism: Mus musculus
Source: MSigDB 2026.2.Mm, Mammalian Phenotype Ontology

greater than normal immunoglobulin level

Members (300):
AA467197, Abcb1a, Adcy9, Adgrg3, Aicda, Apoe, Asf1b, Ash1l, Atm, Avpr1a, B2m, B3gnt5, B4galt1, Bach2, Bank1, Bbs4, Bbx, Bcl10, Bcl2l11, Bcl3, Bhlhe40, Birc3, Blk, Bmf, Btk,
Btla, Btn2a2, C1qtnf3, C1qtnf6, C9orf72, Cabin1, Cacnb4, Card11, Ccdc171, Ccl2, Ccl28, Ccr1, Ccr2, Ccr4, Ccr5, Ccr6, Ccr7, Cd1d1, Cd209b, Cd22, Cd274, Cd28, Cd40, Cd69, Cd72,
Cd79a, Cd79b, Cd81, Cd8b1, Cdkn1a, Cebpb, Ch25h, Chrna4, Chrnb2, Ciita, Clec4a2, Cmah, Col17a1, Cr2, Crtc1, Ctse, Cxcr2, Cxcr4, Cyld, Cyp19a1, Dck, Def6, Dkk3, Dlk1, Dock2,
Dok3, Dsg3, Dsg4, Dusp4, Ebf1, Efhd2, Efs, Enpp3, Esr1, Fam210b, Fas, Fasl, Fcer1g, Fcer2a, Fcgr1, Fcgr2b, Fcmr, Fcrla, Fcrlb, Fgl2, Fkbp11, Flg, Flt3l, Foxp3, Ftx,
Fyn, Gabpb2, Gadd45a, Gapt, Gba1, Ggta1, Gimap1, Gmfg, Gnai2, Gpr132, Gpr15lg, Grk6, H2-Ab1, H2-Oa, Hexb, Hmgn5, Hr, Hrh1, Hsd17b11, Hsd17b14, Icos, Ifih1, Ifit2, Ifitm1, Ifng,
Igha, Ighd, Ighg1, Ighg2c, Ighm, Ikzf1, Ikzf3, Il10, Il10ra, Il13, Il13ra1, Il13ra2, Il17f, Il2, Il21, Il21r, Il25, Il2ra, Il2rb, Il31ra, Il4, Il4ra, Il6, Il6st, Inca1,
Inpp5d, Irf8, Itgb2, Itgb3, Itk, Jak1, Jak3, Jchain, Klra8, Kprp, Lama2, Lat, Lax1, Lck, Lcp2, Lepr, Lgals2, Lgals3, Lmbr1l, Lpar2, Lrrc8a, Lta, Ltb, Ly86, Lyn,
Man2a1, Map3k8, Map4k5, Mavs, Mbl1, Metrnl, Mgat5b, Mir150, Mlh1, Mmp25, Mmp9, Mvk, Myd88, Mysm1, Nedd4, Nfatc1, Nfatc2, Nfe2l2, Nfkb1, Nfkb2, Nfkbia, Nfkbie, Nfkbiz, Nhej1, Niban3,
Nipal3, Nlrp1a, Nlrp6, Nos2, Npy1r, Nudcd3, Otud7b, Pdcd1, Pdcd1lg2, Pigr, Pik3ap1, Pik3c2a, Pik3cd, Pip4k2c, Pkn1, Plcl2, Pld4, Pnp, Polb, Pou2af1, Pparg, Ppia, Prap1, Prkcd, Prkdc,
Pstpip2, Ptgs2, Ptpn22, Ptpn6, Ptprc, Pycard, Rabgef1, Rac2, Rasgrp1, Rassf5, Rc3h1, Reg3g, Rel, Relb, Retnla, Retnlb, Rgs1, Rgs13, Rhog, Rnf128, Ro60, Rora, Runx3, Samsn1, Scarf1,
Scgb1a1, Selp, Sema4b, Sesn1, Sh2b2, Sh2d1a, Sharpin, Siglecg, Sirt1, Spi1, Spib, Spta1, Stat1, Stat6, Sting1, Stk4, Syk, Tank, Tbc1d10c, Tbk1, Tbx21, Tcirg1, Tg, Timd4, Tlr8,
Tmem219, Tmem234, Tmem79, Tnf, Tnfrsf13b, Tnfrsf21, Tnfrsf9, Tnfsf10, Tnfsf13, Tnip1, Traf3ip2, Trex1, Tyrobp, Unc93b1, Ung, Uxs1, Vav1, Vsir, Was, Wipf1, Zap70, Zc3h12a, Zc3h12c, Zfp318, Zscan10

Exact source: MP:0002461
